# anterograde dendritic transport of messenger ribonucleoprotein complex

Organism: Caenorhabditis elegans
Source: Gene Ontology annotations
Aspect: biological process
Evidence codes: IBA biological aspect of ancestor

The directed movement of a messenger ribonucleoprotein complex along microtubules in nerve cell dendrites towards the postsynapse.

Genes annotated directly (1):
- stau-1 (DRBM domain-containing protein): involved in, IBA

Identifier: GO:0098964
Synonyms: anterograde dendritic transport of mRNA RNP complex
Parent terms: is a anterograde dendritic transport
